Relations of Homo sapiens GJA1 in curated interaction databases, through Pathway Commons

GJA1 interacts with A2M (BioGRID) [PMID 35391932]; AARS1 (BioGRID) [PMID 35391932]; ABCC1 (BioGRID) [PMID 34079125]; ACBD3 (BioGRID) [PMID 34079125]; ACSL3 (BioGRID) [PMID 34079125]; ACTA2 (BioGRID) [PMID 35391932]; ACTN1 (BioGRID) [PMID 35391932]; ADCY9 (BioGRID) [PMID 34079125]; ADD3 (BioGRID) [PMID 34079125]; ADGRG5 (IntAct/BioGRID) [PMID 28514442, 33961781]; ADGRL2 (BioGRID) [PMID 34079125]; AHCY (IntAct) [PMID 28877994]; AKT1 (BioGRID) [PMID 29931708]; AKT2 (BioGRID) [PMID 34079125]; ALDH3A2 (BioGRID) [PMID 34079125]; ANK3 (BioGRID) [PMID 34079125]; ANKLE2 (BioGRID) [PMID 34079125]; ANKRD26 (BioGRID) [PMID 34079125]; ANO6 (BioGRID) [PMID 34079125]; AP4E1 (BioGRID) [PMID 34079125]; APBB1 (BioGRID) [PMID 34079125]; APBB2 (BioGRID) [PMID 34079125]; APC (BioGRID) [PMID 34079125]; APEX1 (BIND) [PMID 15674341]; APOA1 (BioGRID) [PMID 35391932].
GJA1 interacts with APOB (BioGRID) [PMID 35391932]; ARAP2 (BioGRID) [PMID 34079125]; ARCN1 (BioGRID) [PMID 34079125]; ARF1 (BioGRID) [PMID 34079125]; ARF6 (BioGRID) [PMID 34079125]; ARFGAP2 (BioGRID) [PMID 34079125]; ARFGAP3 (IntAct/BioGRID) [PMID 32814053, 34079125]; ARFGEF1 (BioGRID) [PMID 34079125]; ARHGAP1 (BioGRID) [PMID 34079125]; ARHGAP21 (BioGRID) [PMID 34079125]; ARHGAP32 (BioGRID) [PMID 34079125]; ARHGEF10 (BioGRID) [PMID 34079125]; ARL13B (BioGRID) [PMID 34079125]; ATF2 (BIND) [PMID 15546613]; ATG14 (BioGRID) [PMID 24705551]; ATG16L1 (BioGRID) [PMID 24705551]; ATG5 (BioGRID) [PMID 24705551]; ATP13A3 (BioGRID) [PMID 34079125]; ATP1A1 (BioGRID) [PMID 34079125]; ATP2A1 (BioGRID) [PMID 34079125]; ATP2B1 (BioGRID) [PMID 34079125]; ATP2B4 (BioGRID) [PMID 34079125]; ATP5F1A (BioGRID) [PMID 35391932]; ATP5F1B (BioGRID) [PMID 35391932]; ATP7A (BioGRID) [PMID 34079125].
GJA1 interacts with AUP1 (BioGRID) [PMID 34079125]; AVPR2 (BioGRID) [PMID 33961781]; B3GAT1 (BioGRID) [PMID 34079125]; B4GAT1 (IntAct/BioGRID) [PMID 28514442, 33961781]; BASP1 (BioGRID) [PMID 34079125]; BCAP31 (BioGRID) [PMID 34079125]; BECN1 (BioGRID) [PMID 24705551]; BET1 (IntAct/BioGRID) [PMID 29568061]; BMI1 (IntAct) [PMID 34316702]; BRAF (BioGRID) [PMID 34079125]; BSG (BioGRID) [PMID 34079125]; C1orf21 (BioGRID) [PMID 34079125]; C1orf216 (IntAct) [PMID 32814053]; C1orf226 (BioGRID) [PMID 34079125]; C3 (BioGRID) [PMID 35391932]; C3orf52 (BioGRID) [PMID 33961781]; CACHD1 (BioGRID) [PMID 34079125]; CAMLG (BioGRID) [PMID 34079125]; CANT1 (BioGRID) [PMID 34079125]; CASK (BioGRID) [PMID 34079125]; CASKIN2 (BioGRID) [PMID 34079125]; CAV1 (BioGRID/HPRD) [PMID 11980479, 34079125]; CBARP (BioGRID) [PMID 34079125]; CC2D1A (BioGRID) [PMID 34079125]; CCDC47 (BioGRID) [PMID 34079125].
GJA1 interacts with CCDC8 (BioGRID) [PMID 34079125]; CCDC88A (BioGRID) [PMID 34079125, 35391932]; CCN3 (HPRD) [PMID 15181016]; CCT2 (BioGRID) [PMID 35391932]; CD2BP2 (BioGRID) [PMID 35391932]; CD99 (BioGRID) [PMID 34079125]; CDC42 (BioGRID) [PMID 31871319]; CDC42BPA (BioGRID) [PMID 34079125]; CDC42BPB (BioGRID) [PMID 34079125]; CDCA3 (BioGRID) [PMID 34079125]; CDK5RAP3 (BioGRID) [PMID 34079125]; CDKAL1 (BioGRID) [PMID 34079125]; CEMIP2 (BioGRID) [PMID 34079125]; CEP89 (BioGRID) [PMID 34079125]; CFTR (IntAct) [PMID 36012204]; CGAS (BioGRID) [PMID 30471916]; CHRNA4 (BioGRID) [PMID 33961781]; CKAP4 (BioGRID) [PMID 34079125]; CKB (BioGRID) [PMID 34079125]; CLCC1 (BioGRID) [PMID 34079125]; CLRN2 (BioGRID) [PMID 33961781]; CLTC (BioGRID) [PMID 24705551]; CNNM3 (BioGRID) [PMID 34079125]; CNST (BioGRID) [PMID 19864490]; COG1 (BioGRID) [PMID 34079125].
GJA1 interacts with COPA (BioGRID) [PMID 34079125]; COPG1 (BioGRID) [PMID 34079125]; COPG2 (BioGRID) [PMID 34079125]; CPD (BioGRID) [PMID 34079125]; CPNE8 (BioGRID) [PMID 34079125]; CREB3 (IntAct/BioGRID) [PMID 25910212, 31515488]; CSK (IntAct/HPRD) [PMID 11035005]; CSNK1D (IntAct/BioGRID/HPRD) [PMID 12270943, 32814053]; CTNNAL1 (BioGRID) [PMID 34079125]; CTNNB1 (BIND/BioGRID) [PMID 15735679, 34079125]; CTNND1 (BioGRID) [PMID 34079125]; CTTN (IntAct) [PMID 28877994]; CXADR (BioGRID) [PMID 34079125]; DDRGK1 (BioGRID) [PMID 34079125]; DDX5 (BIND) [PMID 15660129]; DEFB104A (BioGRID) [PMID 35391932]; DEFB104B (BioGRID) [PMID 35391932]; DEFB124 (BioGRID) [PMID 35391932]; DEFB125 (BioGRID) [PMID 35391932]; DEFB126 (BioGRID) [PMID 35391932]; DENND4C (BioGRID) [PMID 34079125]; DENND5B (BioGRID) [PMID 34079125]; DEPDC1B (BioGRID) [PMID 34079125]; DLG1 (BioGRID) [PMID 34079125]; DLG5 (BioGRID) [PMID 34079125].
GJA1 interacts with DNAJA2 (BioGRID) [PMID 34079125]; DNAJC25 (BioGRID) [PMID 33957083]; DNAJC5 (BioGRID) [PMID 33957083]; DPEP1 (IntAct/BioGRID) [PMID 28514442, 33961781]; DSC2 (IntAct/BioGRID) [PMID 21220045, 34079125]; DSG2 (BioGRID) [PMID 34079125]; DST (BioGRID) [PMID 34079125]; DTNA (BioGRID) [PMID 34079125]; DVL1 (BioGRID) [PMID 34079125]; DZIP1 (BioGRID) [PMID 34079125]; E2F1 (BIND) [PMID 11799066, 11799067]; E2F4 (BIND) [PMID 11799066, 11799067, 15525513, 15782160]; EBAG9 (BioGRID) [PMID 34079125]; EEF1A1 (BioGRID) [PMID 35391932]; EEF1A2 (BioGRID) [PMID 26186194, 33961781]; EFNB1 (BioGRID) [PMID 34079125]; EFNB2 (BioGRID) [PMID 34079125]; EFR3A (BioGRID) [PMID 34079125]; EFR3B (BioGRID) [PMID 34079125]; EGFR (BioGRID) [PMID 34079125]; EHBP1 (BioGRID) [PMID 34079125]; EIF2AK3 (BioGRID) [PMID 34079125]; EIF4B (BioGRID) [PMID 35391932]; ELOVL5 (BioGRID) [PMID 34079125]; ELP3 (IntAct) [PMID 28507509].
GJA1 interacts with EMD (BioGRID) [PMID 34079125]; ENTREP1 (BioGRID) [PMID 26186194]; EP300 (BIND) [PMID 11314031]; EPB41L1 (BioGRID) [PMID 34079125]; EPB41L2 (BioGRID) [PMID 34079125]; EPB41L4B (BioGRID) [PMID 34079125]; EPB41L5 (BioGRID) [PMID 34079125]; EPHA2 (BioGRID) [PMID 34079125]; EPHA3 (BioGRID) [PMID 34079125]; EPHA4 (BioGRID) [PMID 34079125]; EPHB3 (BioGRID) [PMID 34079125]; EPN2 (BioGRID) [PMID 34079125]; EPS15 (BioGRID) [PMID 19835873, 21554242, 25070368, 34079125]; ERBB2 (BioGRID) [PMID 34079125]; ERBB4 (BioGRID) [PMID 34079125]; ERBIN (BioGRID) [PMID 34079125]; ERGIC2 (BioGRID) [PMID 34079125]; ESYT1 (BioGRID) [PMID 34079125]; ESYT2 (BioGRID) [PMID 34079125]; EXOC3 (BioGRID) [PMID 34079125]; EXOC4 (BioGRID) [PMID 34079125]; FAF2 (BioGRID) [PMID 34079125]; FAM131B (BioGRID) [PMID 34079125]; FAM135A (BioGRID) [PMID 34079125]; FAM171A1 (BioGRID) [PMID 34079125].
GJA1 interacts with FAM171A2 (BioGRID) [PMID 34079125]; FAM171B (BioGRID) [PMID 34079125]; FAM83B (BioGRID) [PMID 34079125]; FARP1 (BioGRID) [PMID 34079125]; FCHO2 (BioGRID) [PMID 34079125]; FERMT2 (BioGRID) [PMID 34079125]; FGA (BioGRID) [PMID 35391932]; FLNA (BioGRID) [PMID 35391932]; FLNC (BioGRID) [PMID 35391932]; FLOT2 (BioGRID) [PMID 34079125]; FLRT3 (BioGRID) [PMID 34079125]; FLVCR1 (BioGRID) [PMID 34079125]; FNDC3A (BioGRID) [PMID 34079125]; FRS2 (BioGRID) [PMID 34079125]; FSHR (IntAct/BioGRID) [PMID 28514442]; GAB1 (BioGRID) [PMID 34079125]; GABARAP (BioGRID) [PMID 32272685]; GBF1 (BioGRID) [PMID 34079125]; GCC1 (BioGRID) [PMID 34079125]; GCC2 (BioGRID) [PMID 34079125]; GGA3 (BioGRID) [PMID 34079125]; GJA3 (BioGRID/HPRD) [PMID 11739633]; GJA5 (BioGRID/HPRD) [PMID 11557558]; GJA8 (BioGRID) [PMID 33961781]; GJC1 (BioGRID/HPRD) [PMID 11313345, 34079125].
GJA1 interacts with GJD3 (BioGRID) [PMID 34079125]; GOLGA2 (BioGRID) [PMID 34079125]; GOLGA3 (BioGRID) [PMID 34079125]; GOLGA4 (BioGRID) [PMID 34079125]; GOLGA5 (BioGRID) [PMID 34079125]; GOLGB1 (BioGRID) [PMID 34079125]; GOPC (BioGRID) [PMID 34079125]; GORASP2 (BioGRID) [PMID 34079125]; GPR12 (BioGRID) [PMID 33961781]; GPR17 (BioGRID) [PMID 33961781]; GPR182 (BioGRID) [PMID 33961781]; GPR21 (IntAct/BioGRID) [PMID 28514442, 33961781]; GPR52 (BioGRID) [PMID 26186194]; GPRIN1 (BioGRID) [PMID 34079125]; GPRIN3 (BioGRID) [PMID 34079125]; GSTP1 (BioGRID) [PMID 35391932]; GTF2I (BioGRID) [PMID 35391932]; H1-2 (BioGRID) [PMID 35391932]; H4C1 (BIND) [PMID 15688035]; H4C11 (BIND) [PMID 15688035]; H4C12 (BIND) [PMID 15688035]; H4C13 (BIND) [PMID 15688035]; H4C14 (BIND) [PMID 15688035]; H4C15 (BIND) [PMID 15688035]; H4C16 (BIND) [PMID 15688035].
GJA1 interacts with H4C2 (BIND) [PMID 15688035]; H4C3 (BIND) [PMID 15688035]; H4C4 (BIND) [PMID 15688035]; H4C5 (BIND) [PMID 15688035]; H4C6 (BIND) [PMID 15688035]; H4C8 (BIND) [PMID 15688035]; H4C9 (BIND) [PMID 15688035]; HDAC1 (BIND) [PMID 15674334]; HEATR5A (BioGRID) [PMID 34079125]; HGS (BioGRID) [PMID 19808888, 34079125]; HLA-A (BioGRID) [PMID 34079125]; HRAS (IntAct) [PMID 30194290]; HSD17B11 (BioGRID) [PMID 34079125]; HSD3B7 (BioGRID) [PMID 34079125]; HSPA1A (BioGRID) [PMID 35391932]; HSPA1B (BioGRID) [PMID 35391932]; HSPA7 (BioGRID) [PMID 35391932]; HSPA8 (BioGRID) [PMID 35391932]; HSPA9 (BioGRID) [PMID 35391932]; HTR2C (IntAct/BioGRID) [PMID 28298427]; HTR3A (IntAct/BioGRID) [PMID 28514442, 33961781]; HTR3C (IntAct/BioGRID) [PMID 26186194, 28514442, 33961781]; IARS2 (BioGRID) [PMID 34079125]; IGF1R (BioGRID) [PMID 34079125]; IGF2R (BioGRID) [PMID 34079125].
GJA1 interacts with ILDR2 (BioGRID) [PMID 34079125]; INF2 (BioGRID) [PMID 34079125]; INSR (BioGRID) [PMID 34079125]; IRS4 (BioGRID) [PMID 34079125]; ITGB1 (BioGRID) [PMID 34079125]; ITPR2 (BioGRID) [PMID 34079125]; ITPR3 (BioGRID) [PMID 34079125]; ITSN1 (BioGRID) [PMID 34079125]; JPH1 (BioGRID) [PMID 34079125]; JUN (BIND) [PMID 15546613]; JUP (BioGRID) [PMID 34079125]; KCNB2 (BioGRID) [PMID 34079125]; KCNK16 (BioGRID) [PMID 26186194]; KCNK3 (IntAct) [PMID 36012204]; KCTD2 (BioGRID) [PMID 35391932]; KCTD5 (BioGRID) [PMID 35391932]; KDM5A (BIND) [PMID 15949438]; KIAA0319L (BioGRID) [PMID 34079125]; KIAA1217 (BioGRID) [PMID 34079125]; KIAA1549 (BioGRID) [PMID 34079125]; KIDINS220 (BioGRID) [PMID 34079125]; KIF11 (BioGRID) [PMID 35391932]; KIF16B (BioGRID) [PMID 34079125]; KIRREL1 (BioGRID) [PMID 34079125]; KRAS (IntAct/BioGRID) [PMID 30194290, 34079125].
GJA1 interacts with KTN1 (BioGRID) [PMID 34079125]; L1TD1 (IntAct) [PMID 25702638]; LAMP1 (IntAct/BioGRID) [PMID 29568061, 34079125]; LAMP2 (BioGRID) [PMID 34079125]; LAMP3 (BioGRID) [PMID 34079125]; LAMTOR1 (BioGRID) [PMID 34079125]; LEMD3 (BioGRID) [PMID 34079125]; LLGL1 (BioGRID) [PMID 34079125]; LMAN1 (BioGRID) [PMID 34079125]; LMBR1L (BioGRID) [PMID 31073040]; LMF2 (BioGRID) [PMID 34079125]; LMNA (BioGRID) [PMID 35391932]; LMNB1 (BioGRID) [PMID 34079125]; LMTK2 (BioGRID) [PMID 34079125]; LNPEP (BioGRID) [PMID 34079125]; LRBA (BioGRID) [PMID 34079125]; LRIG3 (BioGRID) [PMID 34079125]; LRP2 (BioGRID) [PMID 34079125]; LRP6 (BioGRID) [PMID 34079125]; LRRC1 (BioGRID) [PMID 34079125]; LRRC59 (BioGRID) [PMID 34079125]; LSR (BioGRID) [PMID 34079125]; LZTS2 (BioGRID) [PMID 34079125]; MACF1 (BioGRID) [PMID 34079125]; MACO1 (BioGRID) [PMID 34079125].
GJA1 interacts with MAP1B (BioGRID) [PMID 35391932]; MAP1LC3B (BioGRID) [PMID 32272685]; MAP4K4 (BioGRID) [PMID 34079125]; MAP4K5 (BioGRID) [PMID 34079125]; MAPK1 (BioGRID/HPRD) [PMID 12637502, 29931708]; MAPK3 (HPRD) [PMID 12637502]; MAPK7 (BioGRID/HPRD) [PMID 12637502]; MAPT (IntAct) [PMID 35063084]; MARK1 (BioGRID) [PMID 34079125]; MARK2 (BioGRID) [PMID 34079125]; MARK3 (BioGRID) [PMID 34079125]; MARVELD2 (BioGRID) [PMID 34079125]; MB21D2 (BioGRID) [PMID 34079125]; MCAM (BioGRID) [PMID 34079125]; MED1 (BIND) [PMID 15989967]; MED21 (BIND) [PMID 15989967]; MET (BioGRID) [PMID 34079125]; MIA3 (BioGRID) [PMID 34079125]; MIB1 (BioGRID) [PMID 34079125]; MICB (BioGRID) [PMID 33961781]; MINK1 (BioGRID) [PMID 34079125]; MITF (BIND) [PMID 15716956]; MON2 (BioGRID) [PMID 34079125]; MPP7 (BioGRID) [PMID 34079125]; MYC (BIND) [PMID 15856024].
GJA1 interacts with MYH6 (BioGRID) [PMID 35391932]; MYH7 (BioGRID) [PMID 35391932]; MYO1D (BioGRID) [PMID 34079125]; MYO6 (BioGRID) [PMID 34079125]; NAPA (IntAct) [PMID 28877994]; NAPG (IntAct) [PMID 28877994]; NBAS (BioGRID) [PMID 34079125]; NBEA (BioGRID) [PMID 34079125]; NCK2 (BioGRID) [PMID 34079125]; NDC1 (BioGRID) [PMID 34079125]; NDUFA7 (BioGRID) [PMID 26186194]; NECTIN2 (BioGRID) [PMID 34079125]; NEDD4 (BioGRID) [PMID 19835873, 19907029, 32272685]; NF2 (BioGRID) [PMID 34079125]; NIBAN2 (BioGRID) [PMID 34079125]; NINJ2 (IntAct/BioGRID) [PMID 32296183]; NISCH (BioGRID) [PMID 34079125]; NKAIN1 (BioGRID) [PMID 33961781]; NOS1AP (BioGRID) [PMID 34079125]; NOTCH1 (BioGRID) [PMID 34079125]; NOTCH2 (BioGRID) [PMID 34079125]; NRAS (IntAct/BioGRID) [PMID 30194290]; NSDHL (BioGRID) [PMID 34079125]; NT5E (IntAct/BioGRID) [PMID 26186194, 28514442, 33961781]; NUMB (BioGRID) [PMID 34079125].
GJA1 interacts with NUMBL (BioGRID) [PMID 34079125]; NUP155 (BioGRID) [PMID 34079125]; OCLN (BioGRID) [PMID 34079125]; OCRL (BioGRID) [PMID 34079125]; OSBPL8 (BioGRID) [PMID 34079125]; P2RY6 (IntAct/BioGRID) [PMID 30833792]; PAK4 (BioGRID) [PMID 34079125]; PALM (BioGRID) [PMID 34079125]; PALM2AKAP2 (BioGRID) [PMID 34079125]; PARD3 (BioGRID) [PMID 34079125]; PARP1 (BioGRID) [PMID 35391932]; PAX3 (BIND) [PMID 15688035]; PCDH19 (BioGRID) [PMID 34079125]; PCDH7 (BioGRID) [PMID 34079125]; PCDH9 (BioGRID) [PMID 34079125]; PCNX3 (BioGRID) [PMID 34079125]; PDXDC1 (BioGRID) [PMID 34079125]; PDZD8 (BioGRID) [PMID 34079125]; PEAK1 (BioGRID) [PMID 34079125]; PGRMC2 (BioGRID) [PMID 34079125]; PHACTR4 (BioGRID) [PMID 34079125]; PHGDH (IntAct) [PMID 28877994]; PHLDB2 (BioGRID) [PMID 34079125]; PI4KA (BioGRID) [PMID 34079125]; PICALM (BioGRID) [PMID 34079125].
GJA1 interacts with PIK3C3 (BioGRID) [PMID 24705551]; PIK3CA (BioGRID) [PMID 35022385]; PIK3R1 (BioGRID) [PMID 34079125]; PIK3R2 (BioGRID) [PMID 34079125]; PIK3R4 (BioGRID) [PMID 24705551]; PIP5K1A (BioGRID) [PMID 34079125]; PKHD1 (BioGRID) [PMID 34079125]; PKP2 (BioGRID) [PMID 34079125]; PKP4 (BioGRID) [PMID 34079125]; PLCH1 (BioGRID) [PMID 34079125]; PLD3 (BioGRID) [PMID 34079125, 35007762]; PLEKHA1 (BioGRID) [PMID 34079125]; PLEKHA5 (BioGRID) [PMID 34079125]; PLEKHA7 (IntAct/BioGRID) [PMID 28877994, 34079125]; PLK4 (BioGRID) [PMID 27872092]; PLPP4 (IntAct/BioGRID) [PMID 32296183]; POLR2A (BIND) [PMID 15899964]; POLRMT (BIND) [PMID 16079853]; PPFIA1 (BioGRID) [PMID 34079125]; PPFIBP1 (BioGRID) [PMID 34079125]; PPM1A (BioGRID) [PMID 35391932]; PPM1B (BioGRID) [PMID 35391932]; PPM1G (BioGRID) [PMID 35391932]; PRKCA (BioGRID/HPRD) [PMID 11273731]; PRKCB (HPRD) [PMID 10871288].
GJA1 interacts with PRKCE (BioGRID/HPRD) [PMID 10679481]; PRKCG (HPRD) [PMID 10871288]; PRMT5 (BioGRID) [PMID 35391932]; PRNP (IntAct/BioGRID) [PMID 29791485]; PSD3 (BioGRID) [PMID 34079125]; PSMD2 (BioGRID) [PMID 24256120]; PSMD4 (BioGRID) [PMID 24256120]; PTPN1 (BioGRID) [PMID 34079125]; PTPN13 (BioGRID) [PMID 34079125]; PTPN14 (BioGRID) [PMID 34079125]; PTPRG (BioGRID) [PMID 34079125]; RAB11FIP5 (BioGRID) [PMID 34079125]; RAB23 (BioGRID) [PMID 34079125]; RAB2A (BioGRID) [PMID 34079125]; RAB35 (BioGRID) [PMID 34079125]; RAB5A (BioGRID) [PMID 34079125]; RAB5C (BioGRID) [PMID 34079125]; RABGAP1 (BioGRID) [PMID 34079125]; RABL3 (BioGRID) [PMID 34079125]; RAC1 (BioGRID) [PMID 31871319]; RAC2 (BioGRID) [PMID 31871319]; RAC3 (BioGRID) [PMID 31871319]; RASA3 (BioGRID) [PMID 34079125]; RASAL2 (BioGRID) [PMID 34079125]; RB1 (BIND) [PMID 15716956, 15949438].
GJA1 interacts with RBL2 (BIND) [PMID 15525513, 15949438]; RELL1 (BioGRID) [PMID 34079125]; RHOA (BioGRID) [PMID 31871319]; RHOB (BioGRID) [PMID 31871319, 34079125]; RHOBTB1 (BIND) [PMID 15949438]; RHOC (BioGRID) [PMID 31871319]; RHOG (BioGRID) [PMID 31871319]; RHOH (BioGRID) [PMID 31871319]; RHOJ (BioGRID) [PMID 31871319]; RHOQ (BioGRID) [PMID 31871319]; RHOU (BioGRID) [PMID 31871319]; RICTOR (BioGRID) [PMID 34079125]; RND1 (BioGRID) [PMID 31871319]; RND2 (BioGRID) [PMID 31871319]; ROBO1 (BioGRID) [PMID 34079125]; ROBO2 (BioGRID) [PMID 34079125]; ROCK2 (BioGRID) [PMID 34079125]; ROR1 (BioGRID) [PMID 34079125]; ROR2 (BioGRID) [PMID 34079125]; RPL4 (BioGRID) [PMID 35391932]; RPN1 (IntAct/BioGRID) [PMID 28877994, 34079125]; RPRD1B (IntAct) [PMID 28877994]; RPS27A (BioGRID) [PMID 34079125]; RPS3 (BioGRID) [PMID 35391932]; RPSA (IntAct) [PMID 28877994].
GJA1 interacts with RRBP1 (IntAct) [PMID 28877994]; RSPRY1 (IntAct) [PMID 28877994]; RXFP1 (BioGRID) [PMID 33961781]; S100A1 (BioGRID/HPRD) [PMID 12804600]; SAA4 (BioGRID) [PMID 35391932]; SAFB (IntAct) [PMID 28877994]; SCAMP1 (BioGRID) [PMID 34079125]; SCAMP3 (BioGRID) [PMID 34079125]; SCFD1 (BioGRID) [PMID 34079125]; SCN4A (BioGRID) [PMID 33961781]; SCRIB (BioGRID) [PMID 34079125]; SCYL1 (BioGRID) [PMID 34079125]; SCYL2 (BioGRID) [PMID 34079125]; SCYL3 (BioGRID) [PMID 34079125]; SDC4 (IntAct) [PMID 28877994]; SDK1 (BioGRID) [PMID 34079125]; SDK2 (BioGRID) [PMID 34079125]; SEC13 (IntAct) [PMID 28877994]; SEC16A (BioGRID) [PMID 34079125]; SEC22B (BioGRID) [PMID 34079125]; SEC23A (IntAct) [PMID 28877994]; SEC23B (IntAct) [PMID 28877994]; SEC23IP (BioGRID) [PMID 34079125]; SEC24A (BioGRID) [PMID 34079125]; SEC24B (BioGRID) [PMID 34079125].
GJA1 interacts with SEC24C (IntAct) [PMID 28877994]; SEC31A (BioGRID) [PMID 34079125]; SEH1L (IntAct) [PMID 28877994]; SEMA4C (BioGRID) [PMID 34079125]; SEMA7A (IntAct) [PMID 28877994]; SENP2 (BioGRID) [PMID 34079125]; SEPHS1 (IntAct) [PMID 28877994]; SEPTIN2 (IntAct) [PMID 28877994]; SEPTIN7 (IntAct/BioGRID) [PMID 28877994, 34079125]; SERPINH1 (IntAct) [PMID 28877994]; SET (IntAct) [PMID 28877994]; SETD1A (IntAct) [PMID 28877994]; SF1 (IntAct) [PMID 28877994]; SFPQ (IntAct) [PMID 28877994]; SGF29 (IntAct) [PMID 28877994]; SGSM3 (HPRD) [PMID 15709751]; SGTA (IntAct) [PMID 28877994]; SH2D3A (BioGRID) [PMID 33961781]; SH3BP4 (BioGRID) [PMID 34079125]; SH3GL1 (IntAct) [PMID 28877994]; SH3KBP1 (IntAct) [PMID 28877994]; SHB (BioGRID) [PMID 34079125]; SHISA2 (BioGRID) [PMID 34079125]; SHKBP1 (IntAct) [PMID 28877994]; SIDT2 (BioGRID) [PMID 33961781].
GJA1 interacts with SIPA1L2 (BioGRID) [PMID 34079125]; SIPA1L3 (IntAct) [PMID 28877994]; SLBP (IntAct) [PMID 28877994]; SLC12A2 (BioGRID) [PMID 34079125]; SLC12A4 (BioGRID) [PMID 34079125]; SLC12A7 (BioGRID) [PMID 34079125]; SLC15A3 (IntAct/BioGRID) [PMID 30833792]; SLC19A1 (BioGRID) [PMID 34079125]; SLC1A5 (BioGRID) [PMID 34079125]; SLC25A12 (BioGRID) [PMID 35391932]; SLC30A1 (BioGRID) [PMID 34079125]; SLC30A5 (BioGRID) [PMID 34079125]; SLC30A6 (BioGRID) [PMID 34079125]; SLC38A1 (BioGRID) [PMID 34079125]; SLC38A2 (BioGRID) [PMID 34079125]; SLC39A10 (BioGRID) [PMID 34079125]; SLC39A12 (IntAct/BioGRID) [PMID 28514442, 33961781]; SLC39A14 (BioGRID) [PMID 34079125]; SLC39A4 (IntAct/BioGRID) [PMID 26186194, 28514442, 33961781]; SLC39A6 (BioGRID) [PMID 34079125]; SLC3A2 (BioGRID) [PMID 34079125]; SLC4A2 (BioGRID) [PMID 34079125]; SLC4A7 (BioGRID) [PMID 34079125]; SLC6A15 (BioGRID) [PMID 34079125]; SLC6A8 (BioGRID) [PMID 34079125].
GJA1 interacts with SLC7A5 (BioGRID) [PMID 34079125]; SMARCA4 (BIND) [PMID 15780937]; SMCR8 (BioGRID) [PMID 34079125]; SMN1 (IntAct) [PMID 28877994]; SMN2 (IntAct) [PMID 28877994]; SMPD4 (BioGRID) [PMID 34079125]; SMTN (IntAct) [PMID 28877994]; SNAP23 (BioGRID) [PMID 34079125]; SNAP47 (BioGRID) [PMID 34079125]; SND1 (BioGRID) [PMID 35391932]; SNRNP70 (IntAct) [PMID 28877994]; SNW1 (IntAct) [PMID 28877994]; SNX5 (BioGRID) [PMID 34079125]; SNX6 (BioGRID) [PMID 34079125]; SNX9 (IntAct) [PMID 28877994]; SORBS1 (IntAct) [PMID 28877994]; SORBS2 (IntAct) [PMID 28877994]; SOX2 (BioGRID) [PMID 34732716]; SP1 (BIND) [PMID 11314031, 15674334]; SP3 (BIND) [PMID 11314031]; SPECC1 (BioGRID) [PMID 34079125]; SPINT1 (IntAct) [PMID 28877994]; SPRY4 (BioGRID) [PMID 34079125]; SPTAN1 (IntAct/BioGRID) [PMID 28877994, 34079125]; SPTBN1 (IntAct/BioGRID) [PMID 28877994, 34079125].
GJA1 interacts with SQSTM1 (IntAct/BioGRID) [PMID 28877994, 32272685, 35439056]; SRC (BIND/IntAct/HPRD) [PMID 9278444, 11035005, 28877994]; SRPRA (BioGRID) [PMID 34079125]; SRRM2 (IntAct) [PMID 28877994]; SRRT (IntAct) [PMID 28877994]; SSR1 (IntAct) [PMID 28877994]; STAM (BioGRID) [PMID 34079125]; STAM2 (BioGRID) [PMID 34079125]; STAMBP (BioGRID) [PMID 25070368]; STBD1 (BioGRID) [PMID 34079125]; STEAP3 (BioGRID) [PMID 34079125]; STIM1 (BioGRID) [PMID 34079125]; STIM2 (BioGRID) [PMID 34079125]; STK38 (BioGRID) [PMID 35391932]; STOM (BioGRID) [PMID 34079125]; STOML2 (IntAct) [PMID 28877994]; STON2 (IntAct) [PMID 28877994]; STS (IntAct/BioGRID) [PMID 28514442, 33961781]; STX12 (BioGRID) [PMID 34079125]; STX4 (BioGRID) [PMID 34079125]; STX5 (BioGRID) [PMID 34079125]; STX6 (BioGRID) [PMID 34079125]; STX7 (BioGRID) [PMID 34079125]; STXBP1 (IntAct/BioGRID) [PMID 26186194, 28514442, 33961781]; STXBP2 (IntAct/BioGRID) [PMID 26186194, 28514442, 33961781].
GJA1 interacts with SUN1 (BioGRID) [PMID 34079125]; SYNE1 (BioGRID) [PMID 34079125]; SYNE2 (BioGRID) [PMID 34079125]; TACC1 (BioGRID) [PMID 34079125]; TAF1 (BIND) [PMID 15899964]; TAF4B (BIND) [PMID 15601843]; TANC1 (BioGRID) [PMID 34079125]; TAS1R2 (BioGRID) [PMID 33961781]; TAS1R3 (BioGRID) [PMID 33961781]; TBC1D22B (BioGRID) [PMID 34079125]; TBC1D2B (BioGRID) [PMID 34079125]; TBC1D8 (BioGRID) [PMID 34079125]; TEX264 (BioGRID) [PMID 34079125]; TFCP2 (IntAct) [PMID 20195357]; TFRC (BioGRID) [PMID 34079125]; TGM2 (BioGRID) [PMID 35391932]; TGOLN2 (IntAct/BioGRID) [PMID 29568061, 35696571]; THSD1 (BioGRID) [PMID 34079125]; TIAM1 (BioGRID) [PMID 34079125]; TJAP1 (BioGRID) [PMID 34079125]; TJP1 (IntAct/BioGRID/HPRD) [PMID 9707407, 11313345, 16944923]; TJP2 (BioGRID) [PMID 34079125]; TMEM115 (BioGRID) [PMID 34079125]; TMEM128 (IntAct/BioGRID) [PMID 32296183]; TMEM199 (BioGRID) [PMID 34079125].
GJA1 interacts with TMEM209 (BioGRID) [PMID 34079125]; TMEM51 (BioGRID) [PMID 34079125]; TMEM59 (BioGRID) [PMID 33961781]; TMEM86B (IntAct/BioGRID) [PMID 32296183]; TMEM87A (BioGRID) [PMID 34079125]; TMF1 (BioGRID) [PMID 34079125]; TMPRSS3 (IntAct/BioGRID) [PMID 28514442, 33961781]; TMT1A (BioGRID) [PMID 34079125]; TNIK (BioGRID) [PMID 34079125]; TOR1AIP1 (BioGRID) [PMID 34079125]; TP53 (BIND) [PMID 15660129, 15674334, 15856012, 15989967, 16009130]; TP63 (BIND) [PMID 15856012]; TP73 (BIND) [PMID 15856012, 15893728]; TRAPPC8 (BioGRID) [PMID 34079125]; TRIM13 (BioGRID) [PMID 34079125]; TRIM28 (BioGRID) [PMID 35391932]; TRIM69 (BioGRID) [PMID 35391932]; TRIO (BioGRID) [PMID 34079125]; TRIP11 (BioGRID) [PMID 34079125]; TRPM7 (BioGRID) [PMID 34079125]; TSG101 (IntAct/BioGRID) [PMID 19808888, 37219487]; TSPAN10 (BioGRID) [PMID 33961781]; TSPAN17 (BioGRID) [PMID 26186194]; TSPAN31 (BioGRID) [PMID 33961781]; TTYH1 (BioGRID) [PMID 33961781].
GJA1 interacts with TULP3 (BioGRID) [PMID 34079125]; UACA (BioGRID) [PMID 34079125]; UBA52 (BioGRID) [PMID 34079125]; UBB (BioGRID) [PMID 34079125]; UBC (BioGRID) [PMID 34079125]; UBE2A (BioGRID) [PMID 28031328]; UBE2J1 (BioGRID) [PMID 34079125]; UBIAD1 (BioGRID) [PMID 34079125]; UBQLN4 (BioGRID) [PMID 18079109, 20940304, 24256120, 25583071]; UBXN4 (BioGRID) [PMID 34079125]; UFL1 (BioGRID) [PMID 34079125]; ULK1 (BioGRID) [PMID 35391932]; UNC5B (BioGRID) [PMID 34079125]; UNC5C (BioGRID) [PMID 34079125]; UPK1A (IntAct/BioGRID) [PMID 28514442]; USO1 (BioGRID) [PMID 34079125]; USP6NL (BioGRID) [PMID 34079125]; USP7 (BioGRID) [PMID 35391932]; USP8 (BioGRID) [PMID 29626091, 34079125]; USP9X (BioGRID) [PMID 33857489, 35391932]; UTRN (BioGRID) [PMID 34079125]; VAMP2 (BioGRID) [PMID 34079125]; VAMP3 (BioGRID) [PMID 34079125]; VAMP4 (BioGRID) [PMID 34079125]; VANGL1 (BioGRID) [PMID 34079125].
GJA1 interacts with VANGL2 (BioGRID) [PMID 34079125]; VAPA (BioGRID) [PMID 34079125]; VAPB (BioGRID) [PMID 34079125]; VEZT (BioGRID) [PMID 34079125]; VPS13A (BioGRID) [PMID 34079125]; VPS13B (BioGRID) [PMID 34079125]; VPS45 (BioGRID) [PMID 34079125]; VPS51 (BioGRID) [PMID 34079125]; VPS54 (BioGRID) [PMID 34079125]; VRK2 (BioGRID) [PMID 34079125]; WDR6 (BioGRID) [PMID 34079125]; WDR77 (BioGRID) [PMID 35391932]; WWOX (BioGRID) [PMID 34079125]; YES1 (BioGRID) [PMID 34079125]; YKT6 (BioGRID) [PMID 34079125]; YWHAQ (BioGRID) [PMID 17008717]; YWHAZ (BioGRID) [PMID 17008717]; ZACN (IntAct/BioGRID) [PMID 26186194, 28514442, 33961781]; ZBTB17 (BIND) [PMID 15856024, 16142238]; ZC3HAV1 (BioGRID) [PMID 34079125]; ZDHHC5 (BioGRID) [PMID 34079125]; ZDHHC8 (BioGRID) [PMID 34079125]; ZFPL1 (BioGRID) [PMID 34079125]; ZFYVE16 (BioGRID) [PMID 34079125]; ZFYVE9 (BioGRID) [PMID 34079125].